Organism: Danio rerio
Source: FishEnrichr library Phenotype GeneRIF Predicted zscore
Set type: genes predicted for the term from their co-expression with genes already linked to it

Genes (101):
actl6a, acvr1l, acvr2ba, ajuba, akap12b, alcamb, arf1, aspm, aurka, axin1, bmb, ccnd1, cdc25b, cdc6, cdh1, cdk2, cdt1, cnot8, ctbp1, ctcf, ctnna1, ctnnb2, cyp11a1.1, ddx39ab, ddx46,
desi2, dld, dnmt1, dock1, dtl, dvl2, eftud2, elavl1a, eomesa, epb41l5, esco2, ezh2, fbl, fgfr1a, fzd7a, fzd7b, gdf3, gna13b, gspt1l, hcfc1a, hdac1, heatr1, igf2bp1, irag2, kif11,
lama1, lfng, lnx2b, med24, metap2b, mtrex, nanog, ncapd2, ncaph, nucleolin, nusap1, pak4, panx1a, plk1, porcnl, pou5f3, prim1, pwp2h, rac1a, racgap1, rad21a, rarab, rbmx, ror2, rrm2,
sae1, sall4, sass6, smad5, smarca4a, smarcc1a, smo, snai1a, snu13b, sox11b, sp1, ssrp1a, st14a, tbx16, tdgf1, tjp3, tnpo2a, top2a, tp53, ttk, ube2ib, uhrf1, unga, vangl2, wnt8a,
znf574

Set: enteric neuron
